Disease: optic atrophy with or without deafness, ophthalmoplegia, myopathy, ataxia, and neuropathy
Species: Homo sapiens
Database: GenCC gene-disease validity submissions
Identifier: MONDO:0007429

Genes (1):
- OPA1 (OPA1 mitochondrial dynamin like GTPase): strong (autosomal dominant, Labcorp Genetics (formerly Invitae)) PMID:392438 PMID:11440988; definitive (autosomal dominant, G2P) PMID:15531309 PMID:16158427
